H2L.a
Caenorhabditis elegans, WormBase anatomy annotations

post-embryonic cell of pedigree H2L.a

Identifier: WBbt:0007152
Parent terms: is a post-embryonic cell

Genes expressed here (2):
- elt-1 (GATA-type domain-containing protein;Transcription factor elt-1): WBPaper00053295
- lon-3 (Cuticle collagen lon-3): WBPaper00005272
